Organism: Homo sapiens
Source: Enrichr library ClinVar 2025
Set type: genes associated with a disease
Resource: https://www.ncbi.nlm.nih.gov/clinvar/

Genes (54):
- AKAP9 (A-kinase anchoring protein 9)
- ANK2 (ankyrin 2)
- ANKRD1 (ankyrin repeat domain 1)
- CACNA1C (calcium voltage-gated channel subunit alpha1 C)
- CACNA1S (calcium voltage-gated channel subunit alpha1 S)
- CACNA2D1 (calcium voltage-gated channel auxiliary subunit alpha2delta 1)
- CALM1 (calmodulin 1)
- CALM2 (calmodulin 2)
- CALM3 (calmodulin 3)
- CASQ2 (calsequestrin 2)
- CAV3 (caveolin 3)
- CYP51A1 (cytochrome P450 family 51 subfamily A member 1)
- DMD (dystrophin)
- DSG2 (desmoglein 2)
- DSPP (dentin sialophosphoprotein)
- GPD1L (glycerol-3-phosphate dehydrogenase 1 like)
- HCN4 (hyperpolarization activated cyclic nucleotide gated potassium channel 4)
- ILK (integrin linked kinase)
- JPH2 (junctophilin 2)
- JUP (junction plakoglobin)
- KCNE1 (potassium voltage-gated channel subfamily E regulatory subunit 1)
- KCNE2 (potassium voltage-gated channel subfamily E regulatory subunit 2)
- KCNE3 (potassium voltage-gated channel subfamily E regulatory subunit 3)
- KCNH2 (potassium voltage-gated channel subfamily H member 2)
- KCNJ2 (potassium inwardly rectifying channel subfamily J member 2)
- KCNJ5 (potassium inwardly rectifying channel subfamily J member 5)
- KCNQ1 (potassium voltage-gated channel subfamily Q member 1)
- LAMA4 (laminin subunit alpha 4)
- LDB3 (LIM domain binding 3)
- LMNA (lamin A/C)
- MYBPC3 (myosin binding protein C3)
- MYH6 (myosin heavy chain 6)
- MYH7 (myosin heavy chain 7)
- NEXN (nexilin F-actin binding protein)
- RAD51C (RAD51 paralog C)
- RBM20 (RNA binding motif protein 20)
- RYR1 (ryanodine receptor 1)
- RYR2 (ryanodine receptor 2)
- SCN1B (sodium voltage-gated channel beta subunit 1)
- SCN3B (sodium voltage-gated channel beta subunit 3)
- SCN4A (sodium voltage-gated channel alpha subunit 4)
- SCN4B (sodium voltage-gated channel beta subunit 4)
- SCN5A (sodium voltage-gated channel alpha subunit 5)
- SLMAP (sarcolemma associated protein)
- SNTA1 (syntrophin alpha 1)
- SSUH2 (ssu-2 homolog)
- TCAP (titin-cap)
- TGFB3 (transforming growth factor beta 3)
- TMEM43 (transmembrane protein 43)
- TMPO (thymopoietin)
- TNNI3 (troponin I3, cardiac type)
- TRPM4 (transient receptor potential cation channel subfamily M member 4)
- TTR (transthyretin)
- VCL (vinculin)

Set: LONG QT SYNDROME
